Gene set: Coxsackievirus B5 VP1 capsid protein, polyprotein region 5 (gene: 1A)
Species: Homo sapiens
Database: Enrichr library Virus-Host PPI P-HIPSTer 2020
Set type: human proteins that interact, or are predicted to interact, with a virus or viral protein
Resource: http://phipster.org/

Genes (40):
ATM, BAG3, BRCA1, C4BPB, CD46, CD55, CD8A, CFH, CFHR1, CFHR2, CFHR3, CFHR4, CFHR5, CSMD1, CSMD2, CSNK2A1, CSNK2A2, EP300, FBLN7, FN1, GABBR1, GRB2, ICAM1, LILRB1, LILRB2,
NPM1, SELP, SFN, SRC, SRPX, STAT1, STAT3, SVEP1, VCAM1, YWHAB, YWHAE, YWHAG, YWHAH, YWHAQ, YWHAZ
